Organism: Homo sapiens
Source: Harmonizome dataset GO Biological Process Annotations 2025
Set type: biological process
Association: gene-biological process associations from curated gene annotations
Measurement: association by literature curation

Genes (43):
DRC4, RSPH9, RP1L1, DNAAF11, TTLL3, TOGARAM1, STK36, SPACA9, FOXJ1, DNAAF1, RSPH6A, DNAAF3, CFAP91, LRRC23, RSPH1, DNAAF6, CCDC39, JHY, DRC1, SPAG1, DNAJB13, PIERCE2, CFAP46, RSPH4A, HOATZ,
SPAG17, DNAAF2, PIERCE1, IFT56, CFAP206, HYDIN, DNAI4, SPEF1, DNAAF10, LRGUK, DRC2, TTC12, CCDC40, SPAG16, CFAP74, TTLL8, MAPRE2, DNAAF19

Gene set: axoneme assembly
The assembly and organization of an axoneme, the bundle of microtubules and associated proteins that forms the core of cilia (also called flagella) in eukaryotic cells and is responsible for their movements. (Gene Ontology, GO_0035082)
Link: http://amigo.geneontology.org/amigo/term/GO:0035082
